Gene list: Abnormal Retina Pigment Epithelium Morphology MP:0005201
Species: Mus musculus
Database: Enrichr library MGI Mammalian Phenotype Level 4 2024
Set type: genes associated with a phenotype
Resource: http://www.informatics.jax.org/

Genes (93):
Tlr4, Nrl, Vldlr, Cdk20, Casp3, Prpf3, Rbp4, Slc24a5, Atf6, Dtnbp1, Abcb5, Cyp4v3, Hs2st1, Tulp1, Msx2, Lyst, Cngb1, Mab21l1, C1qtnf5, Pknox1, Rpe65, Cd46, Sod2, Abca4, Rho,
Mfsd2a, Pax2, Gnpat, Bbs4, Unc119, Prpf8, Ppargc1a, Phactr4, Atp8a2, Mitf, Oat, Sema4a, Mab21l2, Elovl4, Cdkn1b, Pax6, Gpr143, CCL13, Vps33a, Saxo6, Prcd, Adamtsl4, THUMPD3-AS1, Cerkl, Ap3d1,
Pcare, Mfrp, Ppt2, Naglu, Cfh, Otx2, Myo7a, Tub, Smoc1, Adam9, Tfap2a, Best1, Ctnna1, Supt20, Lrp5, Pdgfb, Rs1, Rbp1, Prom1, Cln8, Stra6, Efemp1, Clcn7, Msi1, Bmp7,
Chm, Gas1, Map3k1, Serpinc1, Ccr2, Mertk, Apoe, Slc4a5, Slc38a8, Vsx2, Tbc1d32, Ldlr, Hps4, Prpf31, Timp3, Crb1, Prph2, Clcn2
